Pathway: c-Jun N-terminal kinases MAPK signaling pathway
Species: Rattus norvegicus
Database: Rat Genome Database Pathway Ontology annotations
Description: A stress-induced MAPK pathway that regulates an array of processes such as gene expression, cell migration, cytoskeletal organization and apoptosis.
Identifier: PW:0000313
Parent terms: is a stress-regulated MAPK signaling pathway
Evidence codes: IDA direct assay; IMP mutant phenotype; ISO sequence orthology

Genes annotated directly (30):
- Map2k7 (mitogen activated protein kinase kinase 7): IDA PMID:10051439; IDA PMID:15680699; IDA PMID:17064355; 1 more
- Map3k13 (mitogen-activated protein kinase kinase kinase 13): ISO PMID:17306896
- Map3k2 (mitogen activated protein kinase kinase kinase 2): ISO PMID:17306896; ISO PMID:9305638
- Mapk8ip2 (mitogen-activated protein kinase 8 interacting protein 2): ISO PMID:17726577
- Map3k11 (mitogen-activated protein kinase kinase kinase 11): IDA PMID:15680699; IDA PMID:17064355; ISO PMID:17306896; 1 more
- Traf2 (Tnf receptor-associated factor 2): ISO PMID:12215209
- Dusp8 (dual specificity phosphatase 8): ISO PMID:17208316
- Map3k12 (mitogen activated protein kinase kinase kinase 12): ISO PMID:17306896
- Mapk8ip3 (mitogen-activated protein kinase 8 interacting protein 3): ISO PMID:17726577
- Map3k10 (mitogen activated protein kinase kinase kinase 10): ISO PMID:17306896
- Mapk10 (mitogen activated protein kinase 10): IDA PMID:10051439; IDA PMID:15680699; ISO PMID:17306896
- Rac1 (Rac family small GTPase 1): ISO PMID:8910292; ISO PMID:9305638
- Map3k4 (mitogen activated protein kinase kinase kinase 4): ISO PMID:17306896; ISO PMID:9305638
- Map3k9 (mitogen-activated protein kinase kinase kinase 9): ISO PMID:17306896
- Mapk9 (mitogen-activated protein kinase 9): IDA PMID:10051439; IDA PMID:17064355; ISO PMID:17306896
- Dusp10 (dual specificity phosphatase 10): ISO PMID:17208316
- Dusp1 (dual specificity phosphatase 1): ISO PMID:17208316
- Map2k4 (mitogen activated protein kinase kinase 4): IDA PMID:17064355; ISO PMID:10051439; ISO PMID:17306896
- Map3k7 (mitogen activated protein kinase kinase kinase 7): ISO PMID:17306896
- Dusp16 (dual specificity phosphatase 16): ISO PMID:17208316
- Map3k20 (mitogen-activated protein kinase kinase kinase 20): ISO PMID:17306896
- Dusp19 (dual specificity phosphatase 19): ISO PMID:11959862
- Map3k21 (mitogen-activated protein kinase kinase kinase 21): ISO PMID:17306896
- Mapk8ip1 (mitogen-activated protein kinase 8 interacting protein 1): IDA PMID:15816852; ISO PMID:17726577
- Map3k1 (mitogen-activated protein kinase kinase kinase 1): ISO PMID:17306896; ISO PMID:9305638
- Map3k3 (mitogen activated protein kinase kinase kinase 3): ISO PMID:17306896; ISO PMID:9305638
- Mapk8 (mitogen-activated protein kinase 8): IDA PMID:17064355; ISO PMID:10051439; ISO PMID:17306896
- Map3k5 (mitogen-activated protein kinase kinase kinase 5): ISO PMID:12215209; ISO PMID:17306896
- Rapgef1 (Rap guanine nucleotide exchange factor 1): IMP PMID:10811109
- Cdc42 (cell division cycle 42): ISO PMID:8910292; ISO PMID:9305638
